# Variant Creutzfeldt-Jakob disease

Organism: Homo sapiens
Source: Enrichr library Rare Diseases GeneRIF ARCHS4 Predictions
Set type: genes associated with a disease
Resource: https://www.ncbi.nlm.nih.gov/gene/about-generif

Genes (200):
ABCA2, ABHD12, ABR, ADAM11, ADGRB2, ADORA1, AGAP2, AGAP3, AK5, APBB1, APLP1, APP, ARHGEF11, ARL8A, ARNT2, ASPNAT, ATP1A3, ATP1B2, ATP2B2, ATP6V0A1, ATP9A, ATRN, B3GAT1, B4GAT1, BCL2L2,
BRSK1, BSN, CA11, CADM3, CADM4, CALM1, CALM3, CAMK2A, CAMK2B, CAMK2N1, CAMKK2, CD99L2, CEND1, CHD5, CHN1, CLIP2, CLIP3, CLSTN3, CNTNAP1, CPLX1, CPLX2, DAGLA, DCTN1, DIRAS1, DIRAS2,
DLG4, DNAJB2, DNAJC5, DNAJC6, DNM1, DYNLL2, EPB41L1, EPB41L3, FAIM2, FAM131B, FAM163B, FAM168A, FBXL16, FMNL2, GABARAPL1, GABBR1, GABRD, GAS7, GDI1, GNAO1, GNB1, GPRC5B, GRIN1, GRINA, HCN2,
HPCA, HPCAL4, IDS, IGSF8, IQSEC3, ITPK1, KCNA2, KCNC1, KCNC3, KCNJ10, KCNJ9, KCNQ2, KIAA0513, KIAA0930, KIF1A, KIF3C, KIF5A, LAMP1, LGI3, LMTK1, LMTK3, LYNX1, MAP1A, MAP4, MAPK8IP1,
MAPK8IP2, MAPRE3, MBP, MEGF8, MINK1, MTSS2, MTURN, MYO5A, NACC2, NAPB, NCDN, NCS1, NDFIP1, NDRG2, NDRG4, NGEF, NPTN, NPTXR, NRXN2, NYAP1, OLFM1, PACSIN1, PAFAH1B1, PAQR6, PDZD4,
PHYHIP, PIP5K1C, PLD3, PLEKHB1, PLEKHM2, PNMA8B, PPFIA4, PPP2R2C, PPP2R5B, PPP3R1, PRKAR1B, PRNP, PSAP, PSD, RAB3A, RAB6B, RASGRF1, RIMS3, RP5-1187M17.10, RPH3A, RTN3, RTN4, RUNDC3A, RUSC2, SCAMP5,
SCRN1, SEPTIN3, SEPTIN4, SEPTIN5, SERINC1, SIRPA, SLC12A5, SLC17A7, SLC1A2, SLC22A17, SLC25A23, SLC6A17, SLC8A2, SNAP25, SNAP91, SNCB, SNPH, SORT1, SPRYD3, SPTAN1, SPTBN4, STMN3, STX1A, STX1B, STXBP1,
SULT4A1, SV2A, SV2B, SYN1, SYN2, SYNGR1, SYP, SYT1, SYT11, TEF, THRA, TMEM151A, TMEM151B, TMEM59L, TMOD2, TOLLIP, TPPP, TSPAN7, TUBB4A, UNC13A, VAMP2, VSNL1, WBP2, YWHAG, YWHAH
